Vipera ammodytes ammodytes: curated Gene Ontology annotations
Source: UniProt-GOA
Evidence codes: EXP inferred from experiment; IDA direct assay; ISS sequence or structural similarity; NAS non-traceable author statement

L-amino-acid oxidase activity (molecular function, GO:0001716)
- P0DI84 (L-amino-acid oxidase): enables, ISS

metal ion binding (molecular function, GO:0046872)
- P0DJ44 (Zinc metalloproteinase-disintegrin-like VaH1): enables, IDA PMID:11602279

metallopeptidase activity (molecular function, GO:0008237)
- A0A0B4U9L8 (Zinc metalloproteinase-disintegrin-like protein F1): enables, IDA PMID:25549999
- P0DJ44: enables, IDA PMID:11602279

toxin activity (molecular function, GO:0090729)
- A0A0B4U9L8: enables, IDA PMID:25549999
- P67863 (Snake venom vascular endothelial growth factor toxin vammin): enables, IDA PMID:14600159

zinc ion binding (molecular function, GO:0008270)
- A0A0B4U9L8: enables, ISS

positive regulation of endothelial cell proliferation (biological process, GO:0001938)
- C0K3N5 (Vascular endothelial growth factor A): involved in, ISS

positive regulation of focal adhesion assembly (biological process, GO:0051894)
- C0K3N5: involved in, ISS

venom-mediated fibrinogenolysis (biological process, GO:0044485)
- P0DJ44: involved in, IDA in interaction with taxon 9606 PMID:11602279

venom-mediated hemorrhage (biological process, GO:0044358)
- A0A0B4U9L8: NOT involved in, IDA PMID:25549999
- P0DJ44: involved in, IDA in interaction with taxon 10090 PMID:11602279

venom-mediated perturbation of biological process (biological process, GO:0035738)
- A0A0B4U9L8: involved in, IDA PMID:25549999

venom-mediated perturbation of blood coagulation (biological process, GO:0044468)
- A0A0B4U9L8: involved in, IDA PMID:25549999

venom-mediated vasodilation (biological process, GO:0044551)
- P67863: involved in, IDA PMID:14600159

extracellular region (cellular component, GO:0005576)
- A0A0B4U9L8: located in, IDA PMID:25549999
- V5TBK6 (Zinc metalloproteinase-disintegrin-like protein H4 subunit A): located in, EXP PMID:24269369
- P0DJ44: located in, NAS PMID:11602279
- P0DI84: located in, EXP PMID:18931435
- P34180 (Neutral phospholipase A2 ammodytin I2): located in, EXP PMID:1551386
- A0A1I9KNP0 (Vaa serine proteinase homolog 1): located in, EXP PMID:30235482
- P0DPS3 (Snake venom serine protease VaSP1): located in, EXP PMID:24269689
- A0A6B7FMR5 (Disintegrin-like/cysteine-rich protein MPIII-3): located in, EXP PMID:31017792; located in, EXP PMID:35448841
- P17935 (Basic phospholipase A2 homolog ammodytin L): located in, EXP PMID:1765075; located in, EXP PMID:2101000
- R4NNL0 (Zinc metalloproteinase-disintegrin-like protein H3): located in, EXP PMID:23321470
- P67863: located in, IDA PMID:14600159

extraorganismal space (cellular component, GO:0043245)
- A0A0B4U9L8: located in, IDA PMID:25549999

host extracellular region (cellular component, GO:0043655)
- P0DJ44: located in, NAS PMID:11602279
